Disease: pharynx squamous cell carcinoma
Species: Xenopus tropicalis
Database: Alliance of Genome Resources disease annotations
Description: A pharynx cancer that has material basis in squamous cells.
Identifier: DOID:0050921
Synonyms: pharyngeal squamous cell carcinoma
Parent terms: is a pharynx cancer; is a squamous cell carcinoma
Child terms with annotated genes: tonsil squamous cell carcinoma (1)
Evidence codes: IEA electronic annotation

Associated genes (2):
- clptm1l (CLPTM1-like): implicated via orthology, IEA based on CLPTM1L (Hsa)
- cttn (cortactin): implicated via orthology, IEA based on CTTN (Hsa)

Further genes annotated to more specific terms (1):
fgfr3
